Organism: Homo sapiens
Source: miEAA, MNDR precursor

microRNAs (20):
- hsa-mir-145
- hsa-mir-125a
- hsa-mir-200b
- hsa-mir-20a
- hsa-mir-27a
- hsa-mir-200a
- hsa-mir-23b
- hsa-mir-99a
- hsa-mir-130a
- hsa-mir-21
- hsa-mir-143
- hsa-mir-100
- hsa-mir-141
- hsa-mir-23a
- hsa-mir-10b
- hsa-mir-200c
- hsa-mir-93
- hsa-let-7b
- hsa-mir-214
- hsa-mir-29a

microRNA set: Serous ovarian cancer
